# MM1S

Organism: Homo sapiens
Source: Harmonizome dataset DepMap CRISPR Gene Dependency
Set type: cell line
Association: gene-cell line associations by sensitivity of cell line to gene knockdown
Measurement: relative cell proliferation

cell line derived from Plasma Cell Myeloma Tumour (Cell Model Passports, SIDM01265)

Genes (1210):
IRF1, DNAJB9, PPM1L, SETBP1, CPEB4, GGCT, KLHL6, ATXN7, MIER3, TXNDC11, INO80D, PAWR, ZNF296, SNN, PRRX1, ZBTB38, PNOC, FBXL14, GIMAP8, CPED1, L3MBTL3, SOAT1, UBE2QL1, IFNAR1, CAV2,
ANKRD12, GATD3, OVOL2, GADD45B, ARHGEF26, HUS1B, DNAJC1, TRIM77, CCDC190, POGLUT2, CCDC71L, GSTK1, ALKBH7, RHOU, RGS2, PM20D2, MAGEH1, GPR37, MAF, LRRC3B, NFKB1, STRN, C11orf58, ANKRD10, PNPLA1,
CYP2U1, TRIM38, TMEM87A, RAC2, PRKD3, ARLN, CAPRIN2, UHMK1, ABHD10, MMP26, ZNF800, RAP2C, BAIAP3, LMO4, SLC30A5, ARF5, ROCK2, CENPB, NT5E, TXNDC5, KCTD12, PIGX, EDEM1, FAM76B, ERLEC1,
SNX25, ARGFX, LEPR, GRHL3, ZNF714, FETUB, MEF2C, LRRC34, HLA-F, RAB8B, PIM2, USP47, GDPD1, TMEM121, NINJ1, EID2, ZBTB33, TBC1D23, RELB, SH2B1, CD164, OAZ1, CBLN2, TCF3, CDC25C,
CHMP4C, RAP2A, UCK1, PDCD2L, SMCR8, IL17RC, TSPYL4, GPX7, AVEN, TLE3, PLIN3, UPRT, NLN, OR9A2, TCF4, ARHGAP45, DRD3, LAP3, CREBZF, BLOC1S3, CASP10, SLC35D1, TNFSF13B, TNIP3, ARID3B,
OR9G1, ZZEF1, PYCARD, INSR, MLLT10, OVCA2, BCORL1, GDE1, SORCS3, TBC1D12, MPZL1, ZNF771, ZNF253, C9, CASP8, POU2AF1, CRIP1, TXNDC8, MTURN, ERN2, ANXA2R, FGD6, REXO5, AGBL3, BHMT2,
SPEF1, SMAD7, NFKB2, CHRD, BHMT, LRRC8E, PAK3, MACROH2A1, NECAP1, PHF14, MAST4, EML6, EID1, PLCB2, KLHL42, GPR18, MBIP, PDF, AKT2, LRCH3, TAS2R38, MASP1, IL23A, TMEM163, IFRD1,
NPPA, GRID2, SRXN1, TMEM247, PPP4R3B, SCEL, PWWP2A, CHAC1, AMFR, CD52, ARV1, PRKAA1, MXD4, PSPH, DRD1, TCF20, VAV1, MAP10, ARHGAP31, PTX3, PCMTD1, C3orf70, WBP2NL, LONRF1, MCHR1,
NAGA, CPA2, ZP4, CDK2AP2, IL12RB2, CALCB, SLC9A5, FST, RTP4, ANGPTL6, FGF2, HERPUD1, KIAA1328, MAPRE2, CD38, HNRNPLL, ICAM3, PSME2, DUSP22, STRA8, LRRN3, IFI16, AIF1, OTUD3, ZNF728,
CD48, URGCP, FBXO4, TMEM243, ANKRD13C, GALNT4, GPR63, FRK, RNF19B, SWSAP1, CCR5, WDR5B, CCND2, ETFA, L3MBTL1, CCL13, SYNGR1, OR52M1, OTULINL, PCGF6, SMIM13, PHKB, FYRD1, QPCT, NECAP2,
H4C4, L2HGDH, PAQR3, B3GAT2, LRP2BP, RBM38, S100A12, ETV3, KHDRBS3, CCDC24, NOD1, PRDX5, H1-4, ATP8B3, LITAF, HES1, TCEA1, PITX3, CHSY3, ST8SIA4, ADGRE1, TXNL1, ENDOD1, PLPBP, TVP23A,
TRAK2, PSMB10, GOLGB1, KCNK1, REEP6, CLDN7, DLL4, LAMA1, DEPP1, AVPR1B, VMAC, OR6C4, UBE2E3, LUZP2, FGF6, OR10K1, C11orf91, IKBKB, SYDE2, GPATCH2, STK17A, SLC16A9, RGS18, KCNE1, HECTD3,
ZNF284, IGF2, CACNA1I, FSTL3, MARVELD3, IGFBP4, IRF4, TRAPPC6A, DKK1, FGF13, MICALL1, SND1, SLC19A3, DLEC1, JPH1, ELF4, PCGF5, ANP32E, QNG1, IFT80, GBP3, PAX4, CCDC125, KDM5C, GPATCH11,
SLC22A7, COMMD6, MYL3, RAB31, BACE2, TCF19, REX1BD, TMEM97, FCRL5, SPAST, POLM, SYCP3, EIF5A2, GALNT12, SPATA22, CFAP69, SNX5, SETD9, ST7, LXN, KLF7, SELPLG, PIK3IP1, MERTK, C2CD5,
CCL5, ZFP57, GLYAT, CTSC, MAP2K2, TTC39C, CCNT2, TASP1, ENTREP3, CHRNA7, CCL1, SRD5A1, SUB1, MTARC2, LY96, IKZF3, GLIPR1L1, NEU1, TATDN3, YWHAB, XXYLT1, CYP2A13, ZNF326, UBQLN1, ISG20,
PBK, KCNJ11, IGSF22, APOL5, ABHD3, DTNBP1, XTBD1, ZNF277, GABRB1, PHF13, RAD51AP2, GATAD1, GRM8, ZNF746, LYPLAL1, COQ9, NALCN, TFF3, KCNJ6, CD1D, BCKDHB, MGA, TESK1, TRMT61B, CARD19,
SIGMAR1, CCL4, SLC66A3, PFN2, GTF2H5, OCLN, CITED2, BIVM, ST18, ZNF862, H3C12, SLC5A1, CADM1, ITGA8, PCP4, SELP, GLS, ZNF592, MYD88, CNTNAP2, CNBP, H4C3, MKLN1, CDCP2, SLC38A4,
SH3KBP1, TMEM208, ZNF22, OTX1, SLC38A5, NCOA2, CEP89, RPUSD2, GADD45G, SFR1, PRAG1, PHKA1, TMEM154, SELENOH, STIM2, SLC9A6, STUM, VIPR1, DPEP2, UBE2E1, ZBTB3, MPLKIP, CIMIP6, C19orf38, FCRL3,
SNX14, LDLRAD3, CPLANE2, GPCPD1, NSMAF, ZNF747, KRTAP19-3, MKRN1, GNG10, DLX2, POU2F1, FOCAD, RP1, GRPEL2, UBE2G1, C11orf71, RNF138, GASK1A, H2AC21, SLC22A13, SIM2, FOXA3, CUTA, DBI, ACYP2,
SLC16A13, IKZF1, TRUB1, TMEM255A, SCTR, SPINT1, STXBP5L, ECPAS, BOD1, CREBBP, ZNF436, FLNC, BMF, RTKN2, XKR7, GOPC, OCSTAMP, UBFD1, BCAS3, PTGES2, LPAR4, CATSPERG, ATP2C1, RETREG2, STK17B,
STMN3, CATSPERD, HEPH, RDH5, ERCC5, PHLDA2, TMEM62, TOM1L1, HEBP2, ASAP3, DPPA2, QDPR, ATRX, SUPT20H, PODXL, PPP1R18, YWHAH, HTR1F, ITPKC, ANGEL2, PACS1, EPC1, CHRDL2, SULT1C2, H2BC10,
SNX10, LTF, TMEM107, NSG2, SELENOW, TCP10L, PROK2, ZMYND15, TAF15, UHRF2, CPD, WHR1, CACUL1, FDX1, TTC9C, FAM135A, C1orf53, OR5AK2, CAPN9, C16orf86, ADRB2, LETM2, SEL1L, MTX3, GATM,
XBP1, BSPRY, SAYSD1, IRF2, BAHD1, SULF1, TTLL11, MED13L, ISOC1, CD200R1, SDF2, SCML1, H3C10, SHE, PHF6, HPS6, CCNF, SLC29A4, CACNA1C, BSCL2, DMAC1, DNAJC6, ZNF776, OR14A16, IFITM1,
SSX1, CCDC184, ZUP1, MINDY2, LAPTM4B, SAMD15, IRS1, RNF103, RAB27B, TRAM1, ZFR, NRARP, KDM4C, TOMM40L, NOCT, CACNB2, SLC2A13, TMEM185B, HEMGN, TBC1D30, POLD4, DENND2A, SPANXB1, SIMC1, AP4S1,
TCF7L1, LCE3A, TTC17, PGM2, RAB13, FGF20, SLC14A1, KLHL11, ARG2, KLHDC10, PLPPR3, SUPT7L, NDP, FASTK, FOXO4, OR4K15, CAPN3, WDR17, OR9G4, NIT1, PTPRT, ADD1, HSD17B11, GARIN1A, ADCK2,
OR1I1, MAP6, DHRS3, TOR1AIP1, RSPRY1, KCNK12, FSCN3, DEPDC1, MTA2, GALNT2, DPF3, CUZD1, SDF2L1, HCLS1, TOR3A, JMY, HSPA12B, PDK3, POLQ, PICK1, HNRNPDL, SGCZ, CNIH4, NAGPA, MTMR2,
HYI, S100PBP, CD1C, FCHSD2, VCF2, SVIP, ZNF688, HNRNPR, HGD, GMPR2, CIMIP1, TNFRSF10A, SPACA7, MTFR1L, PAMR1, CCDC61, TMEM200A, SCFD2, ADGRB3, BICD1, TSPAN33, CNPY2, FLI1, SACK1C, THUMPD2,
SMIM11, VKORC1, MID1IP1, EZH1, PDE3B, TMEM254, MAPK12, GOLGA4, H3C4, CYP4F11, FBN3, ARL5C, SERPINB10, OPHN1, SLC60A1, IFT57, H3C7, SPAG16, PDCD6, ABCD2, FURIN, VKORC1L1, PPID, SNX22, USP3,
MSH5, B4GALT7, CC2D1B, APBB3, BCAS4, PLD6, SLC12A9, HES7, OCEL1, CCDC8, KIR3DL2, DCAF10, HPS1, RIPK4, HMOX1, PEX39, L3MBTL2, YLPM1, UEVLD, SLC7A6, FADD, METTL2A, BCDIN3D, PTOV1, SPIC,
SCHIP1, STX10, OR2T2, SCML2, TMEM259, H3C3, NMB, SERTAD2, SFRP2, DIP2B, PHLDB3, NFE2, TUFT1, ZFP37, SRRM5, C6orf141, SNX12, TRMT2B, LRCH1, TMEM14C, FAM174A, KIAA0319, NRP1, SMYD4, CBR4,
TMEM178B, KIAA1191, OR2W3, RIMBP3, IFT27, GAS6, METTL21A, NAA30, C2orf69, SLC1A3, FAM111A, PHLPP2, SDC1, PARP10, CFAP184, FAM162A, POLL, OR1N1, PTPRU, PIP4K2C, POMT1, GCC2, SH2D7, CNNM2, MST1R,
NGLY1, TEKT5, CEP57L1, DMBT1, MT1G, NDUFS3, ABHD15, RAB33A, HERC6, MANF, HOXC4, GGH, HSD17B7, TRIM61, MTM1, PRRT2, SLC2A9, GAB4, TP53I3, RELL1, FRAT2, BLID, WNT16, NDUFA7, USP32,
AP3S1, GAS1, DNPH1, OR1D5, PRSS35, SMAP1, TMEM65, ATP5MC1, IGFBP3, APMAP, TPGS1, FIGNL1, ARPP19, L3MBTL4, LAYN, OR2T27, TPM1, MTMR12, STMP1, TSTD1, NUDT15, BDH2, IFNLR1, SLC20A1, CLHC1,
DPM2, CFAP126, EFCAB7, DRG1, NIPSNAP1, MUC20, RING1, OR4C12, FAHD2A, GRK6, IGFLR1, DSCAM, CBLC, DFFA, CMKLR1, KDM7A, BZW1, ANKRD55, TRADD, RPRD2, SMG8, SPAG8, DOCK4, SLC38A1, OR1A1,
PPP1R3E, EDA, HADH, MGAT4A, CHODL, ITGA4, LETMD1, SFXN1, ACACB, CRYZL1, SOX30, CLPX, OR5F1, ST8SIA1, FOXRED2, LEMD3, PLA2G2F, FGD4, METTL15, ACBD3, TRNP1, RPS6KC1, SLC7A14, ABCB11, KRT80,
CRB1, EDEM2, RAB12, PCDHGA10, NME3, ATXN2L, RAB19, RPE65, NLRP9, NUFIP2, MT1F, EED, NRIP3, RAP2B, TNFRSF17, WHRN, HS6ST3, CREG1, ZNF346, DHRS13, EEF1AKMT4, ZNF417, EPC2, SLC25A36, SLC17A4,
CNOT10, VOPP1, TSFM, DTHD1, RLN1, NUDT14, KLC3, CLSTN3, TSPYL1, SSX5, JUND, FAM110D, FBXO15, FKBP14, LDOC1, CEP43, GPBAR1, OR4C3, PLAC9, PNLIP, USP17L13, PKHD1, FUCA1, KCNH1, TMEM200B,
SLC1A7, ZSWIM7, PDE12, RBBP9, LRRC15, CDC25B, CLYBL, PET117, NOS3, ANKFN1, NAAA, ZMYND8, MORN5, RPRD1A, RSRC2, CCRL2, CBARP, SLAIN1, TADA1, TRIM49D1, PSORS1C2, PHIP, CRYGA, FAM76A, POLE4,
NEK6, POM121L2, USP38, HES2, MBNL1, CPEB2, GATC, TRIB2, C22orf23, BACE1, TOR1AIP2, CTLA4, HMCES, OR56B4, BAG1, TGFB1, MARCHF9, FAM161A, FGF22, SPIDR, ERCC4, SIRT1, POLK, GPR15, BANK1,
SNAP29, SLC35F2, CSHL1, PRR14, TMEM53, ZC3H14, H1-2, SERPINB7, CCT6B, TMEM59, CA7, MT1H, CAMK2N2, STAT5B, PCGF1, CTXN1, UQCC4, NDUFV2, BTBD8, OR14C36, FBXL17, NDUFC1, EIF4ENIF1, CLK1, MEGF11,
SLC38A2, WDR45, SLC27A2, NDUFA12, BMERB1, SHPK, ADNP, ATXN7L1, CSRNP1, GNPDA1, H4C1, UCP2, MAP3K5, PRXL2C, ZDHHC17, FSIP2, LANCL1, CCN1, OR6A2, ATP1B3, BICRAL, IGF1R, H4C9, AMACR, TMEM235,
GTF2A1L, CBR3, NCMAP, NSMF, CDC20B, PCIF1, RAB18, MEA1, LIME1, ZNF559, ZFHX4, BCL2, GPR32, IPMK, EPHX1, CIAO2A, ENPEP, ACTR3B, PFDN4, SLC6A7, OR10A2, NFE2L3, APOB, AIPL1, FCRL1,
ACAA2, ALDOB, SLC9D1, DYRK1B, ATXN7L3, INCA1, UBXN7, OSBPL9, DLK2, NCOA5, SCP2, OR2G6, PANX1, CFAP119, LUC7L2, NPM3, CRX, HOXC10, AFF3, BCL2L12, BLOC1S5, SLC1A2, CRISPLD2, ANXA11, WHAMM,
RANGRF, OR6C75, WDR44, LZIC, TCN1, ISOC2, SMIM29, TMEM140, HSP90AB1, TM7SF3, UCK2, PHF19, BORCS5, CIRBP, FADS3, CRTAP, NOL3, TMEM239, KRTAP4-3, KMT2A, DPM1, NLRP1, SP9, CBFB, CCDC74B,
GAS2, CHKB, TIPARP, ZNF106, SEPTIN8, EDA2R, MEN1, EPHX4, CBLL2, SLC25A11, SKIC3, DCD, ARSB, HEATR4, KRTAP10-8, SPACA3, HASPIN, LIMD1, GGT6, APOBR, PLA2G4D, SLC36A3, TPK1, SMARCA1, FGR,
DVL3, H2BC7, CLDN19, TYRO3, DUSP16, DDIT4, ZNF25, YAF2, ZNF658, FCRLA, H2AC8, C2CD4C, GIPR, SPN, TMEM179B, FOXK2, POMK, HTR7, WDR54, GOLGA6B, ENSA, SLC5A12, POLH, SH2D3C, ZNF469,
HOXA7, STAC3, PLXNC1, CC2D2A, WWC1, FBXL16, ANO4, FBXL6, CTSK, KDELR1, CLEC2A, IL17RD, RASGRF1, KRTAP10-9, KAT6A, COMMD8, FBXO3, F11R, CHKA, GCC1, APC, AFF4, NR1D2, CDK5, TMEM245,
PRCP, GRAP2, MMGT1, SLC35E3, OR52A5, TADA2B, ACOXL, FUNDC1, TAS2R8, DDX39A, ARL6IP5, MAP3K6, H2AJ, LYZ, ASCL1, CXXC4, SPANXN1, SLC28A3, C22orf39, ORAI3, TRDMT1, C17orf107, ADRA1B, MPEG1, UBE2J1,
FLT4, DUSP18, OR2M7, CHUK, LMAN2L, PTRHD1, COTL1, USP4, RIGI, ZNF474

Link: https://depmap.org/portal/cell_line/ACH-000763
